# acetyl-CoA C-acetyltransferase activity

Organism: Caenorhabditis elegans
Source: Gene Ontology annotations
Aspect: molecular function
Evidence codes: IBA biological aspect of ancestor; IEA electronic annotation

Catalysis of the reaction: 2 acetyl-CoA = CoA + acetoacetyl-CoA.

Genes annotated directly (4):
- acaa-2 (3-ketoacyl-CoA thiolase, mitochondrial): enables, IEA; IBA
- hadb-1 (putative 3-ketoacyl-CoA thiolase): enables, IBA
- kat-1 (Acetyl-CoA acetyltransferase homolog, mitochondrial): enables, IBA
- T02G5.7 (Acetyl-CoA C-acetyltransferase): enables, IEA; IBA

Identifier: GO:0003985
Parent terms: is a acetyl-CoA C-acyltransferase activity; is a C-acetyltransferase activity
